PMC3116046__F2
Homo sapiens, Harmonizome dataset PFOCR Pathway Figure Associations 2023

Increased expression of DNA repair genes in invasive human pancreatic cancer cells (Pathway Figure Optical Character Recognition, )

Study: PMC3116046
Link: https://pfocr.wikipathways.org/figures/PMC3116046__F2.html
Set type: pathway

Genes (17):
- ATF1 (activating transcription factor 1)
- ATM (ATM serine/threonine kinase)
- ATR (ATR checkpoint kinase)
- BACH1 (BTB domain and CNC homolog 1)
- BARD1 (BRCA1 associated RING domain 1)
- BRCA1 (BRCA1 DNA repair associated)
- BRCA2 (BRCA2 DNA repair associated)
- FANCA (FA complementation group A)
- FANCC (FA complementation group C)
- FANCD2 (FA complementation group D2)
- FANCE (FA complementation group E)
- IFNG (interferon gamma)
- MLH1 (mutL homolog 1)
- MRE11 (MRE11 double strand break repair nuclease)
- MSH2 (mutS homolog 2)
- MSH6 (mutS homolog 6)
- RAD51 (RAD51 recombinase)
